Transcription factor: RBPJ (recombination signal binding protein for immunoglobulin kappa J region)
Species: Homo sapiens
Database: ChEA3, ARCHS4 co-expression library
Content: the 300 genes whose expression follows the factor's most closely across public RNA-seq samples

Co-expressed genes (300):
RBPJP6, GRIN3A, TERF1, TTC39C, MGAT4B, MORF4L1, L1TD1, HDAC2, ACADVL, HELLS, RAB1B, USP44, CAPN1, CLUH, GNB2, SMC3, JARID2, MINK1, INTS1, CCND2, DPPA4, TLE5, TAOK2, SINHCAF, NANOG,
GIPC1, NUCB1, AKT1, TMEM259, PSIP1, SDF4, SLC2A4RG, ZFP42, ADAM15, PTPA, ESRRA, PHC1, CENPB, SRSF3, SCRIB, SLC4A2, ELOVL6, GANAB, GRINA, MOGS, SALL4, PRKCSH, IL2RA, U2AF2, SLC25A10,
BCAT1, PCNX3, SLC38A10, CEP170B, PIEZO1, CAPNS1, P4HB, CLTB, BSG, CLPTM1, INF2, IRAK1, CRIPTO, OGFR, APH1A, ANAPC2, SH3GLB2, ATP1A1, PPP6R1, DNM2, AP1S1, SCUBE1, AASS, IRF2BP1, SCYL1,
UPF1, RPS6KA4, FBXW5, CERS2, SUMO1, PKP3, ZBED2, TAGLN2, HDGF, EIF4G1, ERGIC1, KIF1C, SOX4, REPIN1, STUB1, GPR85, PRPF19, VASH2, ACVR2A, ZNF738, SBF1, SACK1H, NAPA, SLC27A4, ENAH,
DVL1, CPTP, EPS8L2, PCYT2, PLXNB2, INPPL1, VRTN, ABHD17A, NELFB, CCR4, CANT1, RAB5C, ADNP, SNRNP70, SET, ACTN4, SMARCD2, NR6A1, ZNF286A, EIF4E, DCAF13, G2E3, RPS3AP46, POLR3G, HNRNPUL2-BSCL2,
PCNX2, DNMT3A, ARL6IP4, EEF1D, PRDM1, MAFK, AEBP2, ERF, CXADR, TMEM63B, INO80E, PRPF40A, SOX11, SUMO2, MTF2, ARHGDIA, NASP, NEURL4, PFKL, SKIL, WNK3, ATAD3A, TRIM71, ADD2, SF3A2,
BTBD2, CD151, CNMD, RAB35, UBE2N, XRCC5, MFN2, RRP15, LGALS3BP, IL2, SMG5, APELA, SRSF6, TRAF7, PSMD3, DNMT3B, USP5, HSF1, CORO1B, NHSL3, PTGES2, NDUFV1, LRRC59, DUS1L, HMGN1P14,
ZNF598, ZNF512B, NPLOC4, SRGAP2B, BAG4, SEC61A1, JUP, TBC1D9B, MSH2, NREP, ZNF644, SSB, OGDH, ZNF768, FAM117B, CPT1A, JADE1, LRP5, ZNF292, PPP1R16A, ELMO3, PES1, MRPL42, CLPTM1L, PRDM14,
ANKRD52, HSPB1, TMEM170A, ANXA11, DCUN1D3, AKT1S1, SYMPK, CDC42BPG, DAZL, SCAF1, PPP1R9B, LSR, NFIA, LMF2, DGCR2, FBRS, DPP7, RO60, ESF1, ATP6V0C, RALY, NLGN4X, FAM124A, NOMO2, PRRC2A,
NFYB, SLC7A3, ZNF770, NFE2L1, PRKD3, NAE1, ZFAND6, ARFGAP1, LRRC37A, PHF6, ZIC2, RGS16, TNRC18, CYC1, SART1, MYO1C, BEND3, GPAA1, GPBP1, BAG6, ATXN7L3, HYCC1, PDGFA, RAI1, MAZ,
SALL2, TMED9, WBP2, ZC3H7B, NOP9, SZRD1, YKT6, PPP1R12C, SNRPB2, SSH3, EIF5A, SUGT1, CDC42BPB, HNRNPA1, DPYSL2, CFL1, RPL23AP42, MAP2K2, SLC52A2, REXO1, SMARCAD1, MIB2, CECR2, GALNT2, UPF3B,
CHPF2, CDC42EP1, TMUB1, ZNF66, MARCKS, MTHFD2P1, ST14, RBM42, EFR3B, SEMA6A, LDHB, SUZ12P1, FASTK, BCL9L, DGKZ, NFIB, ZNF865, PSMA2, BTF3L4, SREBF1, CREB1, NPM1, TRIM59, GLMN, NAP1L1
